Cell type: Cancer cell, Peripheral blood, Testicular Germ Cell Tumor (circulating)
Species: Homo sapiens
Database: CellMarker 2.0
Cell Ontology: CL:0001064
Papers: Circulating tumor cells in patients with testicular germ cell tumors. Clinical cancer research : an official journal of the American Association for 2014 (PMID 24634372)
Tissue: Peripheral blood
Condition: Testicular Germ Cell Tumor (circulating)

Marker genes (3):
- POU5F1 (POU class 5 homeobox 1): experiment (PMID 24634372)
- SALL4 (spalt like transcription factor 4): experiment (PMID 24634372)
- EPCAM (epithelial cell adhesion molecule): experiment (PMID 24634372)
